Organism: Homo sapiens
Source: Harmonizome dataset TargetScan Predicted Conserved microRNA Targets
Set type: microRNA
Association: target gene-microRNA associations predicted using conserved miRNA seed sequences
Measurement: association by computational motif search

Genes (210):
FOXP1, ELOVL6, MPPED1, COPZ1, CNOT4, L3MBTL3, BORA, OMA1, CEP170, TENT4B, SHANK3, CACNA1C, FXR2, GMIP, RNF114, DNAJC5G, RAB36, CRTAM, UBOX5, MECOM, TRIM39, PRRC2B, ZBTB22, CALHM5, PITPNA,
SAMD11, DNAJB5, KL, TP53INP1, TPBGL, PRR15L, CD58, AOPEP, OLFML2A, SMG1, PLLP, GAL3ST3, CELF1, ZMYND11, ASXL1, NRF1, SLC2A13, RNF44, RCHY1, INSYN2A, GPC4, PAPOLG, FZD7, YES1, MCMBP,
H3-3B, SLC25A25, LHX6, UBE2G1, EPB41, SLC7A1, PLEKHA1, ALX3, PRKCA, CNOT2, PPARGC1B, SEC14L5, UBE2I, KCNK2, IFFO1, DNAJB12, ST6GALNAC6, MYT1L, TMEM123, PDPK1, TANGO2, TSC1, CHD6, SNCA, SLC23A3,
PPP1R10, LCORL, WIPF3, ZFAND5, BACH2, IL16, PCDH10, ZBTB33, LAMTOR1, EMID1, ARNT, CHL1, ARB2A, HAS3, SP7, LRATD1, ZNF783, C19orf73, CANX, UBTD1, MINDY2, TNS3, PALM2AKAP2, RAB35, RASL10B,
MOB3B, ZNF608, IER2, NATD1, IKZF4, VPS25, POMT2, FAM168A, HMGN2, RNF38, STC1, SLC16A2, SORT1, C22orf46P, FBXL2, SCRT1, MTF1, MEGF9, WIPF2, TMEM121B, CNTFR, RRAGC, CHD3, SDHC, PEX19,
HAP1, SLC25A22, CNNM4, KDM1B, KLF3, DACT3, B4GALT1, BAIAP2, CTDSPL, DCX, LIMD2, RBFOX2, ZNF641, PCDH1, KCNK5, NRAS, FAT2, UBN2, STARD3, SAMD4B, DAB2IP, PTGS1, NTM, PPP1R11, RGMA,
PTGDR2, POU2F2, NRP2, FIMP1, ZC3H12B, MAPRE2, CDK16, IP6K1, SHISA7, SMPD3, NUP50, ASIC4, MBOAT2, PKD1, PALM, PLXNA2, RAC3, PPP5C, NFIX, MMP24, ATP1B4, WNT4, PURB, PLPPR2, RPS6KA6,
PDE1B, SCD, PHACTR2, CTDSP2, SEZ6L, TBC1D20, SYT2, MNT, NCMAP, LIF, NFYA, IGLON5, CADM2, GATAD2B, SGCD, PSMD3, ZBTB47, ABR, CCDC71L, CNP, USF3, MAP3K13, ZBTB7A, METTL16, PLEKHM3,
POU2F1, CHTF8, KLHL18, AKT3, LHFPL4, RUNX1T1, VANGL2, ZDHHC9, PTPRT, ST7L

Set: hsa-miR-504
microRNA 504. microRNAs (miRNAs) are short (20-24 nt) non-coding RNAs that are involved in post-transcriptional regulation of gene expression in multicellular organisms by affecting both the stability and translation of mRNAs. miRNAs are transcribed by RNA polymerase II as part of capped and polyadenylated primary transcripts (pri-miRNAs) that can be either protein-coding or non-coding. The primary transcript is cleaved by the Drosha ribonuclease III enzyme to produce an approximately 70-nt stem-loop precursor miRNA (pre-miRNA), which is further cleaved by the cytoplasmic Dicer ribonuclease to generate the mature miRNA and antisense miRNA star (miRNA*) products. The mature miRNA is incorporated into a RNA-induced silencing complex (RISC), which recognizes target mRNAs through imperfect base pairing with the miRNA and most commonly results in translational inhibition or destabilization of the target mRNA. The RefSeq represents the predicted microRNA stem-loop. [provided by RefSeq, Sep 2009] (NCBI Entrez Gene Database, 574507)
Link: http://www.targetscan.org/cgi-bin/targetscan/vert_70/targetscan.cgi?mirg=hsa-miR-504
